# autosomal recessive nonsyndromic deafness 36

Organism: Xenopus tropicalis
Source: Alliance of Genome Resources disease annotations
Evidence codes: IEA electronic annotation

An autosomal recessive nonsyndromic deafness that is characterized by prelingual onset and has material basis in mutation in the ESPN gene on chromosome 1p36.

Associated genes (1):
- espn (espin): implicated via orthology, IEA based on ESPN (Hsa), f (Dme)

Identifier: DOID:0110494
Synonyms: autosomal recessive deafness 36; autosomal recessive deafness 36, with or without vestibular involvement; autosomal recessive deafness 36, without vestibular involvement; AUTOSOMAL RECESSIVE NONSYNDROMIC HEARING LOSS 36; DFNB36
Parent terms: is a autosomal recessive nonsyndromic deafness
